# mitotic actomyosin contractile ring assembly actin filament organization

Organism: Homo sapiens
Source: Gene Ontology annotations
Aspect: biological process
Evidence codes: IBA biological aspect of ancestor

Any actin filament organization that is involved in mitotic actomyosin contractile ring assembly.

Genes annotated directly (3):
- IQGAP2 (IQ motif containing GTPase activating protein 2): involved in, IBA
- IQGAP1 (IQ motif containing GTPase activating protein 1): involved in, IBA
- IQGAP3 (IQ motif containing GTPase activating protein 3): involved in, IBA

Identifier: GO:1903479
Synonyms: actin filament organisation involved in contractile ring assembly involved in mitotic cytokinesis; actin filament organisation involved in mitotic actomyosin contractile ring assembly; actin filament organization involved in mitotic actomyosin contractile ring assembly
Parent terms: is a mitotic cell cycle process; is a actomyosin contractile ring assembly actin filament organization; part of mitotic actomyosin contractile ring assembly
